microRNA set: neuronal ribonucleoprotein granule (GO:0071598)
Species: Homo sapiens
Database: miEAA, GO Annotations indirect mature

microRNAs (197):
hsa-miR-548an, hsa-miR-1323, hsa-miR-6865-5p, hsa-miR-6833-3p, hsa-miR-6815-5p, hsa-miR-495-3p, hsa-miR-372-5p, hsa-miR-194-5p, hsa-miR-4768-5p, hsa-miR-9500, hsa-miR-3133, hsa-miR-200a-5p, hsa-miR-4775, hsa-miR-548b-5p, hsa-miR-4323, hsa-miR-28-3p, hsa-miR-4696, hsa-miR-375-3p, hsa-miR-141-5p, hsa-miR-18a-5p, hsa-miR-6726-3p, hsa-miR-151a-3p, hsa-miR-409-5p, hsa-miR-548ay-5p, hsa-miR-377-3p,
hsa-miR-3166, hsa-miR-651-5p, hsa-miR-548p, hsa-miR-363-3p, hsa-miR-548g-5p, hsa-miR-92b-3p, hsa-miR-6806-3p, hsa-miR-6892-3p, hsa-miR-6769b-3p, hsa-miR-496, hsa-miR-766-3p, hsa-miR-3714, hsa-miR-4764-5p, hsa-miR-5584-5p, hsa-miR-548ak, hsa-miR-5011-5p, hsa-miR-7-5p, hsa-miR-548av-5p, hsa-miR-7703, hsa-miR-345-5p, hsa-miR-548f-5p, hsa-miR-1324, hsa-miR-1277-5p, hsa-miR-190a-3p, hsa-miR-6511b-5p,
hsa-miR-5196-5p, hsa-miR-4463, hsa-miR-92a-3p, hsa-miR-548ae-5p, hsa-miR-185-5p, hsa-miR-335-5p, hsa-miR-382-3p, hsa-miR-6757-3p, hsa-miR-6849-3p, hsa-miR-4684-5p, hsa-miR-548o-3p, hsa-miR-5000-3p, hsa-miR-200b-5p, hsa-miR-548ab, hsa-miR-3713, hsa-miR-664b-3p, hsa-miR-410-3p, hsa-miR-3118, hsa-miR-4513, hsa-miR-4711-5p, hsa-miR-6750-5p, hsa-miR-4439, hsa-miR-6804-5p, hsa-miR-548bb-5p, hsa-miR-8054,
hsa-miR-548ad-5p, hsa-miR-548ap-5p, hsa-miR-186-5p, hsa-miR-6840-3p, hsa-miR-6871-3p, hsa-miR-6733-3p, hsa-miR-101-3p, hsa-miR-1910-3p, hsa-miR-129-5p, hsa-miR-32-3p, hsa-miR-6857-3p, hsa-miR-548am-5p, hsa-miR-548as-5p, hsa-miR-5688, hsa-miR-520f-5p, hsa-miR-3183, hsa-miR-6069, hsa-miR-548aq-5p, hsa-miR-6510-5p, hsa-miR-136-3p, hsa-miR-4788, hsa-miR-5689, hsa-miR-96-5p, hsa-miR-2909, hsa-miR-4723-3p,
hsa-miR-105-3p, hsa-miR-548d-5p, hsa-miR-6748-5p, hsa-miR-548ar-5p, hsa-miR-593-5p, hsa-miR-340-5p, hsa-miR-548k, hsa-miR-3136-5p, hsa-miR-374a-5p, hsa-miR-3157-3p, hsa-miR-548l, hsa-miR-559, hsa-miR-877-3p, hsa-miR-938, hsa-miR-1-3p, hsa-miR-216b-3p, hsa-miR-32-5p, hsa-miR-4305, hsa-miR-4733-5p, hsa-miR-124-3p, hsa-miR-760, hsa-miR-4499, hsa-miR-134-5p, hsa-miR-183-5p, hsa-miR-4793-3p,
hsa-miR-298, hsa-miR-182-5p, hsa-miR-4779, hsa-miR-548a-5p, hsa-miR-142-5p, hsa-miR-4747-5p, hsa-miR-4528, hsa-miR-548c-5p, hsa-miR-5590-3p, hsa-miR-1468-3p, hsa-miR-765, hsa-miR-548x-5p, hsa-miR-221-3p, hsa-miR-192-3p, hsa-miR-944, hsa-miR-4530, hsa-miR-9-5p, hsa-miR-6822-5p, hsa-miR-513a-5p, hsa-miR-503-5p, hsa-miR-6809-3p, hsa-miR-548o-5p, hsa-miR-4742-3p, hsa-miR-508-5p, hsa-miR-548aj-5p,
hsa-miR-4433b-3p, hsa-miR-127-5p, hsa-miR-548c-3p, hsa-miR-21-5p, hsa-miR-3121-5p, hsa-miR-139-5p, hsa-miR-548au-5p, hsa-miR-3606-5p, hsa-miR-5197-3p, hsa-miR-4533, hsa-miR-6854-5p, hsa-miR-548w, hsa-miR-494-3p, hsa-miR-6891-5p, hsa-miR-3149, hsa-miR-338-3p, hsa-let-7e-5p, hsa-miR-3928-5p, hsa-miR-367-3p, hsa-miR-6802-5p, hsa-miR-3692-3p, hsa-miR-3065-3p, hsa-miR-6716-5p, hsa-miR-3162-5p, hsa-miR-6886-3p,
hsa-miR-579-3p, hsa-miR-4436a, hsa-miR-4678, hsa-miR-25-3p, hsa-miR-1271-5p, hsa-miR-582-3p, hsa-miR-874-3p, hsa-miR-6855-3p, hsa-miR-6800-5p, hsa-miR-6511a-5p, hsa-miR-6865-3p, hsa-miR-548aw, hsa-miR-548i, hsa-miR-888-5p, hsa-miR-3173-3p, hsa-miR-548j-5p, hsa-miR-1257, hsa-miR-3171, hsa-miR-130b-3p, hsa-miR-548y, hsa-miR-548h-5p, hsa-miR-148b-3p
